LAMA3 (Homo sapiens): relations recorded in curated interaction databases

LAMA3 interacts with AATF (BioGRID) [PMID 14761944]; ACTB (BioGRID) [PMID 35831314]; ACTN4 (BioGRID) [PMID 35831314]; APC (IntAct/BioGRID) [PMID 20936779]; ATF2 (BIND) [PMID 15546613]; BAGE2 (BioGRID) [PMID 33961781]; BMP1 (HPRD) [PMID 10806203]; C1QTNF7 (BioGRID) [PMID 33961781]; C1orf54 (BioGRID) [PMID 33961781]; CD44 (IntAct/BioGRID) [PMID 28514442, 33961781]; CDH23 (BioGRID) [PMID 33961781]; CEACAM8 (BioGRID) [PMID 33961781]; CFTR (IntAct) [PMID 26618866, 31324722]; CMYA5 (IntAct) [PMID 19343720]; CST8 (BioGRID) [PMID 33961781]; CST9L (BioGRID) [PMID 33961781]; CUL3 (BioGRID) [PMID 35563538]; CXCL5 (BioGRID) [PMID 33961781]; DEFA1 (IntAct/BioGRID) [PMID 28514442, 33961781]; DEFA1B (IntAct/BioGRID) [PMID 28514442, 33961781]; DEFB125 (BioGRID) [PMID 33961781]; E2F1 (BIND) [PMID 11799066, 11799067]; E2F4 (BIND) [PMID 11799066, 11799067, 15525513]; FBXO2 (BioGRID) [PMID 33961781]; FBXO6 (BioGRID) [PMID 32409323].
LAMA3 interacts with GML (IntAct/BioGRID) [PMID 28514442, 33961781]; GPC1 (BioGRID) [PMID 27576135]; HNRNPL (BioGRID) [PMID 28611215]; HPCAL1 (BioGRID) [PMID 11707406]; HRAS (IntAct) [PMID 34591642]; HSP90AB1 (BioGRID) [PMID 35831314]; HSPA8 (BioGRID) [PMID 35831314]; HYOU1 (BioGRID) [PMID 33961781]; IGFL3 (BioGRID) [PMID 33961781]; IL7R (BioGRID) [PMID 33961781]; JUN (BIND) [PMID 15546613]; KDM3A (BioGRID) [PMID 33961781]; LAMB3 (HPRD) [PMID 7775432]; LLCFC1 (BioGRID) [PMID 33961781]; MYC (BIND) [PMID 15856024]; NUDCD2 (BioGRID) [PMID 32665550]; OS9 (BioGRID) [PMID 33961781]; PLAT (BioGRID/HPRD) [PMID 10956663]; PLG (BioGRID/HPRD) [PMID 10956663]; POLR2A (BIND) [PMID 15899964]; PPP2R5B (BioGRID) [PMID 35831314]; PTPRK (IntAct/BioGRID) [PMID 26186194, 28514442, 33961781]; RB1 (BIND) [PMID 12391156]; RBL2 (BIND) [PMID 15525513]; SCGB1D4 (IntAct/BioGRID) [PMID 28514442].
LAMA3 interacts with SCGB2A1 (BioGRID) [PMID 33961781]; SCGB2A2 (IntAct/BioGRID) [PMID 28514442, 33961781]; SDC1 (IntAct) [PMID 25286301]; SDC2 (BioGRID/HPRD) [PMID 11373281]; SIRT1 (IntAct/BioGRID) [PMID 19343720]; SLAMF1 (IntAct/BioGRID) [PMID 28514442]; SLC35E1 (IntAct/HPRD) [PMID 16169070]; SLURP1 (BioGRID) [PMID 33961781]; SOX2 (BioGRID) [PMID 34732716]; SPCS3 (BioGRID) [PMID 33961781]; SPINK4 (IntAct/BioGRID) [PMID 28514442, 33961781]; ST14 (BioGRID) [PMID 33961781]; TAF1 (BIND) [PMID 15899964, 15988478]; TAFA2 (BioGRID) [PMID 33961781]; TAFAZZIN (IntAct/BioGRID) [PMID 26186194, 28514442, 33961781]; TMEM87A (BioGRID) [PMID 33961781]; TSHR (IntAct/BioGRID) [PMID 26186194, 28514442, 33961781]; TUBG1 (BioGRID) [PMID 23443559]; UCHL1 (BioGRID) [PMID 32120844]; VIRMA (BioGRID) [PMID 29507755]; ZBTB17 (BIND) [PMID 15856024].
LAMA3 is in a complex with ACTB (CORUM) [PMID 11707406]; ACTN4 (CORUM) [PMID 11707406]; HSP90AB1 (CORUM) [PMID 11707406]; HSPA1A (CORUM) [PMID 11707406]; HSPA8 (CORUM) [PMID 11707406]; ITGB2 (CORUM) [PMID 11707406]; LAMB1 (IntAct) [PMID 14681455, 17453709]; LAMB2 (IntAct) [PMID 14681455, 17453709]; LAMB3 (IntAct) [PMID 14681455, 17453709]; LAMC1 (IntAct) [PMID 14681455, 17453709]; LAMC2 (IntAct) [PMID 14681455, 17453709]; MPP3 (CORUM) [PMID 11707406]; P2RX7 (CORUM) [PMID 11707406]; PI4KA (CORUM) [PMID 11707406]; PTPRB (CORUM) [PMID 11707406]; SVIL (CORUM) [PMID 11707406].